# GO0045471 response to ethanol

Organism: Rattus norvegicus
Source: miEAA, miRWalk GO mature

microRNAs (19):
- rno-miR-664-3p
- rno-miR-27b-3p
- rno-miR-16-5p
- rno-miR-15a-5p
- rno-miR-125a-5p
- rno-miR-133a-3p
- rno-miR-15b-5p
- rno-miR-494-3p
- rno-miR-133b-3p
- rno-miR-322-5p
- rno-miR-290
- rno-miR-338-3p
- rno-miR-27a-3p
- rno-miR-21-5p
- rno-miR-1-3p
- rno-miR-132-3p
- rno-let-7d-5p
- rno-miR-292-5p
- rno-miR-98-5p
